Organism: Homo sapiens
Source: Gene Ontology annotations
Aspect: biological process
Evidence codes: IMP mutant phenotype

Genes annotated directly (1):
- UCP2 (uncoupling protein 2): involved in, IMP PMID:24395786

Further genes annotated to more specific terms (25):
- LRRC8A (leucine rich repeat containing 8 VRAC subunit A)
- LRRC8B (leucine rich repeat containing 8 VRAC subunit B)
- LRRC8C (leucine rich repeat containing 8 VRAC subunit C)
- LRRC8D (leucine rich repeat containing 8 VRAC subunit D)
- LRRC8E (leucine rich repeat containing 8 VRAC subunit E)
- NTSR1 (neurotensin receptor 1)
- SLC13A2 (solute carrier family 13 member 2)
- SLC13A3 (solute carrier family 13 member 3)
- SLC13A5 (solute carrier family 13 member 5)
- SLC16A1 (solute carrier family 16 member 1)
- SLC1A1 (solute carrier family 1 member 1)
- SLC1A2 (solute carrier family 1 member 2)
- SLC1A3 (solute carrier family 1 member 3)
- SLC1A4 (solute carrier family 1 member 4)
- SLC1A5 (solute carrier family 1 member 5)
- SLC1A6 (solute carrier family 1 member 6)
- SLC25A1 (solute carrier family 25 member 1)
- SLC25A10 (solute carrier family 25 member 10)
- SLC25A11 (solute carrier family 25 member 11)
- SLC25A12 (solute carrier family 25 member 12)
- SLC25A13 (solute carrier family 25 member 13)
- SLC25A18 (solute carrier family 25 member 18)
- SLC25A22 (solute carrier family 25 member 22)
- SLC3A1 (solute carrier family 3 member 1)
- SLC7A13 (solute carrier family 7 member 13)

GO term: C4-dicarboxylate transport
The directed movement of a C4-dicarboxylate into, out of or within a cell, or between cells, by means of some agent such as a transporter or pore. A C4-dicarboxylate is the anion of a dicarboxylic acid that contains four carbon atoms.
Identifier: GO:0015740
Parent terms: is a dicarboxylic acid transport
Child terms with annotated genes: oxaloacetate transport (3); fumarate transport (2); malate transport (3); succinate transport (6); aspartate transmembrane transport (19)
